Organism: Gallus gallus
Source: Gene Ontology annotations
Aspect: biological process
Evidence codes: IBA biological aspect of ancestor; IEA electronic annotation; IMP mutant phenotype

Genes annotated directly (7):
- HSF1 (heat shock transcription factor 1): involved in, IMP (part of cellular response to heat) PMID:11387221
- HSF3 (heat shock factor protein 3): involved in, IMP (part of cellular response to heat) PMID:11387221
- MAPK11 (mitogen-activated protein kinase 11): involved in, IBA
- ATAD5 (ATPase family, AAA domain containing 5): involved in, IEA
- HSP90AA1 (heat shock protein 90 alpha family class A member 1): involved in, IMP PMID:11387221
- DYRK3 (dual specificity tyrosine phosphorylation regulated kinase 3): involved in, IBA; IEA
- CDC25A (cell division cycle 25A): involved in, IEA

Further genes annotated to more specific terms (10):
- CCND1 (cyclin D1)
- DTL (denticleless E3 ubiquitin protein ligase homolog)
- FBXO5 (F-box protein 5)
- RAB11A (RAB11A, member RAS oncogene family)
- RAD51B (RAD51 paralog B)
- RCC2 (regulator of chromosome condensation 2)
- RRM1 (ribonucleotide reductase catalytic subunit M1)
- RRM2B (ribonucleotide reductase regulatory TP53 inducible subunit M2B)
- STOX1 (storkhead box 1)
- VPS4B (vacuolar protein sorting 4 homolog B)

GO term: positive regulation of cell cycle G2/M phase transition
Any signaling pathway that activates or increases the activity of a cell cycle cyclin-dependent protein kinase to modulate the switch from G2 phase to M phase of the cell cycle.
Identifier: GO:1902751
Synonyms: up regulation of cell cycle G2/M phase transition; up-regulation of cell cycle G2/M phase transition; upregulation of cell cycle G2/M phase transition
Parent terms: is a positive regulation of cell cycle phase transition; is a regulation of cell cycle G2/M phase transition
Regulates: positively regulates cell cycle G2/M phase transition
Child terms with annotated genes: positive regulation of G2/M transition of mitotic cell cycle (11); positive regulation of G2/MI transition of meiotic cell cycle (1)
